# HOXB5 (homeobox B5)

Organism: Homo sapiens
Source: ChEA3 tissue library, heart
Content: genes co-expressed with the factor in samples of this tissue

Co-expressed genes (300):
HOXB8, FOXF1, IGDCC3, HTR1E, DLX3, PCDH8, ASIC2, SLC39A2, TMEM98, DLX5, ARID3A, PITX2, HAND1, CENPW, SERPINB9, SLC6A15, FRZB, NAALAD2, BMP4, PITX1, TMEM200B, TMEM92, CLDN10, DPP10, AMN,
NECTIN4, MAB21L2, NHERF1, AGBL5, EPSTI1, NKAIN4, PCDHA12, EME1, DLX6, PRDM6, DENND1A, HPGD, RAD51, SLC30A8, DLX4, FOXQ1, NPC2, GATA3, RPL31, RPL41, RPP25, UNC93A, CDKN1C, HOXD11, RPS19,
RSPO2, RPS23, CMTM7, TFAP2A, SLC19A1, RPS27A, SNRPF, RPS14, TNFSF15, GPR87, HMGB1P5, S100A14, GLCCI1, CLUL1, SST, RAD9A, TXNDC17, MED15P9, TSPAN6, RPL38, ARG2, GATC, SNRPB2, RPL36A, RPS2P7,
RPL37, RPLP1, RSPH9, TBCA, ATP12A, WNT16, HNRNPA0, ANP32B, HDAC2, RPL34, APOC1, SUMO2, RPS28, RIMS2, LRRC75A, HOXA13, ARL4D, TVP23A, RPL10AP6, SKP2, B3GNT4, SPTBN2, TRMT112, RPL37A, CACNG4,
RPL35A, SYCE1L, CENATAC, PABPC3, AC009245.3, EGFL6, GSTA2, RPA3, SH2D7, TCEAL5, QPRT, FOXP3, KRT19, GULP1, CXCL14, TTC22, RNASEK-C17orf49, RP11-758I14.3, CPZ, CCDC74BP1, DEGS2, RHOU, PROSER2, BRF2, GJB1,
SRSF12, DOC2A, GPR83, ATP6V1C2, CATSPERH, KMO, CAPN12, MTATP8P1, ERP29, NACA4P, NODAL, SHTN1, HPCA, BASP1, CRH, CNTD1, GPR37L1, PKIB, POU5F1B, S100Z, PTRHD1, SOWAHA, KLK6, APOC1P1, MMACHC,
CIMIP2A, RPL31P11, RP11-290O12.1, RPL23AP57, KCNH8, GID8, CTD-2192J16.22, FZD2, ERN2, EIF5AL1, P2RY11, UBA52, S100A10, RP11-341N2.5, KCNK12, RP11-356M20.2, FSCN3, CTSV, ABT1, MARVELD2, GCC1, GS1-393G12.13, RP11-312J18.5, SRP72, CHRM3,
MCOLN3, GRIN3B, GTF2IRD1P1, RPL23AP31, RPL12P13, RPL23AP61, SEM1, XAGE2, RPS2P55, SNRPD1, DDTL, VWA5A, AARD, ENY2, SVBP, EMX1, DRD2, CALY, SUPT3H, MIS18A, PFDN4, LSM8, EGFL8, HUNK, SDR16C5,
PPT2-EGFL8, NSA2, CLEC1B, CCDC152, KRT24, CLDN19, C1orf56, GS1-309P15.4, NKX2-3, RPS21, PDZD7, FOXJ1, PRSS16, LRRC1, SET, DMRT1, RPL17-C18orf32, TCEAL9, USP27X, CST4, UGT3A1, RPL23AP38, P2RX5-TAX1BP3, RP11-468E2.2, NAP1L1P3,
AP000568.2, UBE2R2, CLDN22, ZBED2, NSUN5P2, NEUROD1, DEFA6, PRICKLE4, ERG28, ZNF428, RASSF6, BLOC1S4, HOXB6, MOB3B, PCDHA5, HMGA2, CABP7, COPG2, RPS3, ASH2L, PROK1, RSPO4, CENPS-CORT, SNRPG, PIN4,
SNX22, GAP43, CPN1, RP11-112J1.1, RP11-315D16.2, S1PR5, KANK4, SLC4A8, SHH, SELENOH, JPT1, CNIH4, DMRTA2, KLLN, POLR2E, HOXA10, MSX1, RP11-561B11.2, MYO6, HOXC9, UBE2I, DRC12, OXGR1, B3GAT2, CTC-359D24.3,
SNX6P1, RP11-350G24.2, RP1-292B18.1, SPINT2, BCL11B, IL18BP, TOMM22, RNF214, AKR1D1, NSUN5, TMEM97, TMA16, NUTF2, NUDT17, GPRC5C, CDH3, RPL27A, NUFIP1, GPR37, RPL21P134, AMZ2P1, HMGN1P38, CYRIB, AJAP1, ERP27
